autosomal recessive intellectual developmental disorder 2
Danio rerio, Alliance of Genome Resources disease annotations

An autosomal recessive intellectual developmental disorder that has material basis in homozygous mutation in the gene encoding cereblon (CRBN) on chromosome 3p26.

Identifier: DOID:0081178
Synonyms: CRBN-related condition; INTELLECTUAL DISABILITY, AUTOSOMAL RECESSIVE 2; Mental Retardation, Autosomal Recessive 2; mental retardation, autosomal recessive 2A; MRT2; MRT2A
Parent terms: is a autosomal recessive intellectual developmental disorder
Evidence codes: IEA electronic annotation

Associated genes (1):
- crbn (cereblon): implicated via orthology, IEA based on CRBN (Hsa)
